# vitamin k deficiency hemorrhagic disease

Organism: Homo sapiens
Source: Harmonizome dataset DISEASES Text-mining Gene-Disease Association Evidence Scores
Set type: disease
Association: gene-disease associations from automated text-mining of biomedical literature
Measurement: association by text-mining

Genes (42):
F2, BGLAP, GGCX, VKORC1, F3, F7, MGP, PROS1, F9, GAS6, ARSL, ACOX3, SERPINC1, F5, MCFD2, ALPG, ALPP, ALPL, F8, COG6, IGKV3-20, PTH, DCPS, ALB, NR1I2,
AFP, NQO1, LMAN1, SMAD6, RFX1, PROC, SPARC, VWF, SBDS, AMY2A, PYGB, PYGL, PYGM, ABCC6, APOE, GGT1, F10
